# regulation of MAPK cascade (GO:0043408)

Organism: Saccharomyces cerevisiae
Source: YeastEnrichr library GO Biological Process 2018
Set type: genes annotated to a Gene Ontology biological process

Genes (10):
- CDC37 (Hsp90 co-chaperone CDC37)
- CLA4 (serine/threonine protein kinase CLA4)
- FUS3 (mitogen-activated serine/threonine-protein kinase FUS3)
- MSG5 (tyrosine/serine/threonine protein phosphatase MSG5)
- NBP2 (adaptor protein NBP2)
- PTC1 (type 2C protein phosphatase PTC1)
- SDP1 (mitogen-activated protein kinase tyrosine protein phosphatase SDP1)
- SKM1 (putative serine/threonine protein kinase SKM1)
- STE20 (mitogen-activated protein kinase kinase kinase kinase STE20)
- STE5 (Ste5p)
